Transcription factor: POU2F1 (POU class 2 homeobox 1)
Species: Homo sapiens
Database: ChEA3 tissue library, brain
Content: genes co-expressed with the factor in samples of this tissue

Co-expressed genes (300):
IGF2BP1, IGDCC3, TRIM71, ZNF90, RPS13, RPL23, CTB-63M22.1, SMARCC1, H3-3A, SNRPD1, SOX3, TSPAN18, AC016739.2, RP11-476J6.1, RANBP1, RPSA, RPS6, RPS2, RP11-864N7.2, HNRNPD, GREB1, RPL11, RPS25, POU3F2, RPL36,
HES5, RPL10A, HNRNPA1, RPS21, RP1-154J13.3, NUCLEOLIN, DEK, CRABP2, RPL12, SNRPF, RANP9, CHD7, RPL13, CD24, GATC, RPL7A, PIGL, SNRPC, RPL23A, PRPS1P1, ANAPC11, RPS8, LRRC75A, NACA, RPLP0P2,
RPL32, RAN, AC010970.2, AC090498.1, OR56A7P, RP11-512N21.1, RACK1, RP11-338I24.1, RP1-107N3.2, AC062016.2, ARL2BPP5, RP11-475D10.5, MTCO3P46, DEFA9P, ANP32B, IRX3, CKS1B, RP11-359H3.4, OR9K2, RP11-397K18.1, CTC-260E6.7, RPL35, RP11-338O1.3, RP11-93O14.1, AC000089.3,
RP11-691N7.6, RP11-395I6.1, EEF1A1P40, MTND4LP21, KRTAP10-13P, FBL, RP11-374I15.1, SERF1AP1, CENPV, FCF1P9, KRTAP10-12, FTH1P9, RP11-20E23.1, RP11-535E8.2, CTD-2206N4.1, NAP1L1, CTD-2008P7.7, BRD4, GARIN3P1, MREGP1, RP11-138A23.1, OR5AP1P, TRAJ9, NACA4P, RPP40P1,
MRPS6P4, RP11-393K12.4, CHEK2P5, CTA-21C21.1, RP11-1113L8.7, TRBV7-7, BUB1P1, MRPS36P2, NDUFB2P1, OR10U1P, OR7H2P, SNRPGP16, OR6C69P, DEFB128, LA16C-2F2.5, RP11-15D14.2, RP1-93L7.4, RP11-81B23.1, IGLVVI-25-1, RP11-756D7.1, AC017019.1, TRAJ18, RP11-790I12.3, RP6-14C6.3, MKNK2P1,
DEFB110, RP11-616M22.9, FAM90A8, RP11-960H2.1, RP11-541H12.1, RP13-34L8.8, MTND5P34, CTC-788C1.2, NIP7P1, AC027124.3, RP11-37O16.8, RP11-291O7.1, RP11-89A16.1, RP5-859I17.2, ATG3P1, RP11-541G7.4, TRAJ20, SLC2AXP1, RP11-140C18.2, OR51F1, RP11-479G22.7, RPS16, RP4-813F11.3, RP1-232L22__A.1, RP11-1396O13.14,
KRTAP10-8, RP1-197O17.3, OR10AG1, AC009480.4, RPL36P1, AC083939.1, RP11-268G12.2, RP11-75N20.2, TRAJ25, RP11-710N8.3, RP11-63N3.2, TRAJ56, H3P26, RPL23AP54, YAP1P2, CRYGGP, OR4D7P, AC114755.2, TRAJ45, SNRPGP20, RP11-196I18.2, RP5-1051D14.2, RBMY2CP, RBMY2DP, TRAJ59,
TRAJ14, RP11-183E24.1, RP4-630C24.1, XXBAC-BPG13B8.11, RP11-1324A7.2, AC006445.1, PPP1R26P5, MTND4P18, TRBJ1-4, AC009237.6, RP11-20B24.3, OR1M4P, TRAV8-7, RBMY2UP, RP11-499P1.1, NUP210P2, MTND3P7, AP000350.7, TRAJ28, RBMY2AP, MAGEB5, IGLC4, CSF2RBP1, CYP2C59P, RP1-139G21.4,
IGLVVI-22-1, RP13-324D24.1, TRBV22OR9-2, AC013286.1, RP11-428F18.2, RP11-373F14.2, MTND3P20, RP1-90J4.2, RP11-107P7.1, RP11-686N4.1, MTND1P7, CDCA4P3, RP11-539E17.3, RP11-284L19.1, RPP40P2, RP6-166C19.22, GU182352.4, AP000362.1, AL591704.9, RFPL4AP5, IL6RP1, RP11-73B2.3, RPL37P21, RP11-73B8.3, RP11-776A13.4,
HCG19P, AC010655.1, RP11-303G3.10, OR5H1, RP11-492L8.1, RP1-43O17.1, RP11-225B17.1, RP11-136B18.1, RP11-557C9.3, IGHVII-43-1D, RP1-300I2.3, RCC2P2, RP11-143N13.3, NPAP1P7, IGHVIII-5-2, LL22NC03-84E4.13, RP5-964H19.4, FTLP18, MTND1P12, RP1-91N13.1, RP11-864G5.7, PGBD4P6, CDY17P, OR7G15P, MTND4LP31,
SPRR2C, RP5-837O21.8, RP11-609L23.3, HSFY7P, HSFY8P, RP11-432M8.20, RP11-118E9.1, RP11-1O2.2, RP11-32B5.4, MTND2P25, H2ACP1, RP11-432M8.4, RP11-366N18.5, PLCE1P1, HPRT1P3, AC015818.6, AC106901.1, RP11-379J13.1, RP1-169P22.2, AB019438.66, RP11-510N19.3, TRAJ50, IGHVIII-67-3, RP11-344G13.2, CTC-394G3.2,
TRBV16, RP11-467N20.11, GS1-388B5.6, RP11-568A7.1, RP11-566H16.1, RP11-143N13.4, B4GALNT2P1, RP11-598F17.2, TSPY25P, AC009121.1, IGHD3OR15-3A, IGHD3OR15-3B, RP11-313I2.6, KSR1P1, RP11-38O23.7, RPL35AP12, IGHVII-65-1, RP11-375D13.1, RP11-324E6.4, RP11-23B5.2, IGKV7-3, RP4-562D20.2, RP11-94P11.3, RP1-249C1.1, CT47A10
